Compound: HYALURONIC ACID
Species: Homo sapiens
Database: Probes & Drugs

Targets (15):
- C1QBP (complement C1q binding protein): binding agent
- CD44 (CD44 molecule (IN blood group)): binding agent
- HABP2 (hyaluronan binding protein 2): binding agent
- HABP4 (hyaluronan binding protein 4): binding agent
- HAPLN1 (hyaluronan and proteoglycan link protein 1): binding agent
- HAPLN3 (hyaluronan and proteoglycan link protein 3): binding agent
- HMMR (hyaluronan mediated motility receptor): binding agent
- ICAM1 (intercellular adhesion molecule 1): binding agent, inhibitor
- IMPG2 (interphotoreceptor matrix proteoglycan 2): binding agent
- LAYN (layilin): binding agent
- LYVE1 (lymphatic vessel endothelial hyaluronan receptor 1): modulator
- NCAN (neurocan): binding agent
- STAB2 (stabilin 2): binding agent
- TNFAIP6 (TNF alpha induced protein 6): binding agent
- VCAN (versican): binding agent
